hydroxymethylglutaryl-CoA synthase activity
Gallus gallus, Gene Ontology annotations

Catalysis of the reaction: acetoacetyl-CoA + acetyl-CoA + H2O = (S)-3-hydroxy-3-methylglutaryl-CoA + CoA + H+.

Identifier: GO:0004421
Parent terms: is a acyltransferase activity, acyl groups converted into alkyl on transfer
Aspect: molecular function
Evidence codes: EXP inferred from experiment; IBA biological aspect of ancestor; IEA electronic annotation

Genes annotated directly (2):
- HMGCS1 (3-hydroxy-3-methylglutaryl-CoA synthase 1): enables, EXP PMID:7696316; IEA; IBA
- HMGCS2 (3-hydroxy-3-methylglutaryl-CoA synthase 2): enables, IEA; IBA
